mitochondrial manganese ion transmembrane transport
Canis lupus familiaris, Gene Ontology annotations

The process in which a manganese ion is transported across a mitochondrial membrane, into or out of the mitochondrion.

Identifier: GO:1990540
Parent terms: is a manganese ion transmembrane transport
Aspect: biological process
Evidence codes: IEA electronic annotation

Genes annotated directly (1):
- SLC39A8 (solute carrier family 39 member 8): involved in, IEA
